Organism: Arabidopsis thaliana
Source: Gene Ontology annotations
Aspect: molecular function
Evidence codes: IBA biological aspect of ancestor; IDA direct assay

Genes annotated directly (1):
- LYC: enables, IDA PMID:19549928; IDA PMID:8837512; IBA

GO term: lycopene beta cyclase activity
Catalysis of the cyclization of beta rings at one or both ends of the lycopene molecule (psi, psi-carotene) to form gamma-carotene or the bicyclic beta-carotene (beta, beta-carotene), respectively.
Identifier: GO:0045436
Parent terms: is a cyclase activity; is a intramolecular oxidoreductase activity
